Phenotype: Stuttering
Organism: Homo sapiens
Source: Human Phenotype Ontology gene annotations
Disruptions in the production of speech sounds, with involuntary repetitions of words or parts of words, prolongations of speech sounds, or complete blockage of speech production for several seconds.
Identifier: HP:0025268
Synonyms: Stammering
Parent terms: is a Abnormal speech pattern

Genes with this phenotype in their diseases (25):
- AP4E1 (adaptor related protein complex 4 subunit epsilon 1): Familial Persistent Stuttering 1 (OMIM:184450)
- CHD3 (chromodomain helicase DNA binding protein 3): Snijders Blok-Campeau syndrome (OMIM:618205, 2/35)
- HEXB (hexosaminidase subunit beta): Sandhoff disease, adult form (ORPHA:309169, occasional)
- LAS1L (LAS1 like ribosome biogenesis factor): Wilson-Turner syndrome (OMIM:309585, 6/14)
- MAPT (microtubule associated protein tau): Progressive supranuclear palsy-progressive non-fluent aphasia syndrome (ORPHA:240112, very frequent)
- MT-CO1 (mitochondrially encoded cytochrome c oxidase I): MELAS (ORPHA:550, occasional)
- MT-CO2 (mitochondrially encoded cytochrome c oxidase II): MELAS (ORPHA:550, occasional)
- MT-CO3 (mitochondrially encoded cytochrome c oxidase III): MELAS (ORPHA:550, occasional)
- MT-ND1 (mitochondrially encoded NADH dehydrogenase 1): MELAS (ORPHA:550, occasional)
- MT-ND4 (mitochondrially encoded NADH dehydrogenase 4): MELAS (ORPHA:550, occasional)
- MT-ND5 (mitochondrially encoded NADH dehydrogenase 5): MELAS (ORPHA:550, occasional)
- MT-ND6 (mitochondrially encoded NADH dehydrogenase 6): MELAS (ORPHA:550, occasional)
- MT-TF (mitochondrially encoded tRNA phenylalanine): MELAS (ORPHA:550, occasional)
- MT-TH (mitochondrially encoded tRNA histidine): MELAS (ORPHA:550, occasional)
- MT-TL1 (mitochondrially encoded tRNA leucine 1 (UUA/G)): MELAS (ORPHA:550, occasional)
- MT-TQ (mitochondrially encoded tRNA glutamine): MELAS (ORPHA:550, occasional)
- MT-TS1 (mitochondrially encoded tRNA serine 1 (UCN)): MELAS (ORPHA:550, occasional)
- MT-TS2 (mitochondrially encoded tRNA serine 2 (AGU/C)): MELAS (ORPHA:550, occasional)
- MT-TW (mitochondrially encoded tRNA tryptophan): MELAS (ORPHA:550, occasional)
- NEXMIF (neurite extension and migration factor): X-linked intellectual disability, Cantagrel type (OMIM:300912, 1/7)
- NSD1 (nuclear receptor binding SET domain protein 1): Sotos syndrome (OMIM:117550, 1/1)
- RRP12 (ribosomal RNA processing 12 homolog): Idiopathic Basal Ganglia Calcification 11 (OMIM:621452, 1/1)
- SCYL1 (SCY1 like pseudokinase 1): acute infantile liver failure-cerebellar ataxia-peripheral sensory motor neuropathy syndrome (OMIM:616719, 3/3); Acute infantile liver failure-cerebellar ataxia-peripheral sensory motor neuropathy syndrome (ORPHA:466794, frequent)
- TDO2 (tryptophan 2,3-dioxygenase): familial hypertryptophanemia (OMIM:600627)
- UBAP2L (ubiquitin associated protein 2 like): neurodevelopmental disorder with impaired language, behavioral abnormalities, and dysmorphic facies (OMIM:620494, 2/2)
